# adult behavior

Organism: Homo sapiens
Source: Harmonizome dataset GO Biological Process Annotations 2015
Set type: biological process

Behavior in a fully developed and mature organism. (Gene Ontology, GO_0030534)

Genes (136):
ABAT, ABHD12, ADAM2, ADAM22, ADRA1B, AGRP, APP, ARCN1, ARRB2, ASIP, ATG7, ATP1A2, ATP1A3, ATXN1, BBS2, BBS4, BRS3, BTBD9, CACNA1A, CACNA1C, CACNB4, CARTPT, CDK5, CEND1, CHAT,
CHD7, CHL1, CHRNA3, CHRNA4, CHRNA5, CHRNB1, CHRNB2, CHRNB4, CLN8, CNP, CNTN2, CNTNAP2, CRHBP, CRHR1, CSTB, CTNS, CXCL12, DAB1, DBH, DMBX1, DMRT3, DRD1, DRD2, DRD3, DRD4,
EFNB3, EPHA4, EPS8, FGF12, FGF14, FOXA2, FXN, GABRG2, GBX1, GDNF, GHRL, GHSR, GIGYF2, GIP, GLRA1, GLRB, GRIK1, GRIN1, GRIN2D, GRM7, HIPK2, HOMER1, HOMER2, HOXB8, HOXD10,
HOXD9, HTR2A, HTRA2, KCNJ10, KLHL1, LEP, LGI4, MAFG, MAPT, MECP2, MET, NGF, NLGN3, NLGN4X, NPC1, NPY, NR4A2, NR4A3, NRXN1, NRXN2, NRXN3, NTAN1, NTF4, NTSR1, OPRD1,
OPRM1, OTOG, OXR1, PAFAH1B1, PARK7, PBX3, PPARA, PPT1, PREX2, PRKN, RNF180, SCN1A, SCN8A, SEZ6, SEZ6L, SHANK1, SHANK2, SHANK3, SLC1A2, SLITRK1, SLITRK5, SLITRK6, SNCA, SNCG, SPTBN2,
SPTBN4, TBCE, TMOD1, TPGS1, TRH, TRMT1L, UCHL1, UNC79, USP46, ZFHX2, ZIC1

Link: http://amigo.geneontology.org/amigo/term/GO:0030534
